# gga-miR-196-2-3p

Organism: Gallus gallus
Source: miRDB v6.0
Method: targets predicted by MirTarget, scored from 50 to 100; a score above 80 is most likely real

Predicted targets, score 80 to 90 (165):
ACADSB ADAM12 ADNP ALOX5AP ANK3 ANP32E AP1M1 APP ASXL3 ATL2 ATP2B1 B3GAT2 BICD2 BICDL1 BMPR2 BROX C12orf75 C2CD2 C5orf24 C8orf34 CAMSAP2 CCDC32 CDYL2 CHIC2 COL9A1
COMMD5 CSNK1A1 CUEDC2 CUL4B DDA1 DENND2B DNAJA2 DNM3 DOCK9 DOK6 DPF3 DTWD2 EDN2 EEFSEC EFCAB7 ELF2 ELFN1 EPC1 FADD FAM117B FAM89A FBXO11 FGFR3 FKBP3 GALK2
GAN GCNT7 GOLM1 GRIA4 GRIK3 GUCD1 HDAC11 HIPK3 HPRT1 HS2ST1 HS6ST3 HTR1D HTRA3 IPPK ITGB8 ITM2B ITPK1 JMY KCNK10 KIAA1217 KIAA1549L KRIT1 L2HGDH LMO3 LOC424740
LSM14A MAP2 MCC MCM4 METAP1 MICAL2 MMD MSC MSH2 MTMR4 MXD4 MYCT1 MYEF2 MYO1H NAALADL2 NAF1 NCL NEO1 NKX2-5 NUDC OGDHL PDGFB PELI2 PEX1 PHF3
PI4K2B PIK3R3 PLEKHA1 PLEKHO1 POPDC3 POU2F1 PPIL2 PPP6R3 PRKCD PRL PTPN21 PTPN6 PUM2 RAB39B RALGPS1 RANBP3L RBM43 REEP1 REEP3 RINT1 RMND5A RTN4RL1 SCN5A SCN9A SDHB
SEC61A2 SETD5 SGMS2 SH2D4A SH2D4B SLC24A4 SLC30A5 SLC6A11 SLIT1 SNW1 SRSF10 ST8SIA5 STIM2 STUM SUCO TANC2 TARDBP TARP TATDN3 TBC1D20 TBCC TERF1 TFDP2 TGFB2 TLE4
TMEM159 TMEM163 TSTD2 TUBB4B UBR1 USP9 VDAC1 VIP VPS54 WHSC1L1 WNK1 XKR6 YWHAZ ZBTB40 ZCCHC8

Predicted targets, score 90 to 100 (81):
ABHD17B, ADGRL3, AGRN, AKIRIN2, ARHGAP26, ATP2A2, ATP5MJ, BNC1, BNIP2, BRF1, CAV2, CBWD1, CCNY, CDK6, CHD1, CLOCK, CRKL, DAGLA, DR1, DYNC2LI1, EDEM3, EIF4E, EMC6, ETNK1, FAM151B,
FBXL4, G3BP2, GLIPR2, GNB1, GPR12, GRM1, HTT, IMPA1, KBTBD11, KIF1B, KL, LGMN, LRRTM1, LSM11, MAFK, MAPK1IP1L, MAPK8, MFN2, MIER3, MTSS1, MYH9, NAV2, NR3C2, NR4A2, PDE5A,
PDLIM5, PFKFB4, PPP2R2A, PPTC7, PTBP3, PXDN, RAB11FIP2, RASGRF1, RFX7, RNGTT, RRAGD, SALL1, SBNO1, SCAF4, SELENOO, SFXN4, SGK3, SHOC2, SLC16A12, SNAPC4, SRSF4, SURF4, TBPL1, TBR1, TCF7L2,
TRIB2, ZCCHC24, ZFYVE28A, ZNF385D, ZNF608, ZNRF3

Transcript models since retired from RefSeq, score 80 or more (153):
NM_001031026, NM_204265, XM_001233410, XM_003642990, XM_004935188, XM_004935549, XM_004936482, XM_004937965, XM_004940455, XM_004941236, XM_004941237, XM_004941238, XM_004941239, XM_004941321, XM_004942428, XM_004942430, XM_004943030, XM_004947264, XM_004947524, XM_004949222, XM_004949280, XM_004949281, XM_004949282, XM_004949283, XM_004949285,
XM_004949286, XM_004949695, XM_015274162, XM_015274166, XM_015275474, XM_015275506, XM_015275507, XM_015275508, XM_015275509, XM_015276099, XM_015276101, XM_015276104, XM_015276240, XM_015276304, XM_015276310, XM_015276449, XM_015276456, XM_015276699, XM_015276702, XM_015276780, XM_015277581, XM_015279006, XM_015279630, XM_015279799, XM_015279854,
XM_015280439, XM_015280443, XM_015280444, XM_015280445, XM_015280446, XM_015280448, XM_015280450, XM_015281860, XM_015282414, XM_015283569, XM_015283570, XM_015283571, XM_015284110, XM_015284111, XM_015284113, XM_015284847, XM_015284848, XM_015284849, XM_015284850, XM_015284851, XM_015284853, XM_015284959, XM_015284964, XM_015284965, XM_015284966,
XM_015284967, XM_015284971, XM_015285396, XM_015285968, XM_015286017, XM_015286047, XM_015286433, XM_015286434, XM_015286488, XM_015286779, XM_015286784, XM_015286785, XM_015286922, XM_015286924, XM_015287873, XM_015287999, XM_015288047, XM_015288439, XM_015288548, XM_015288554, XM_015288555, XM_015288556, XM_015288652, XM_015288654, XM_015288911,
XM_015289318, XM_015289319, XM_015289322, XM_015289323, XM_015289325, XM_015289327, XM_015289328, XM_015289329, XM_015289330, XM_015289331, XM_015289332, XM_015289333, XM_015289334, XM_015289339, XM_015289340, XM_015289342, XM_015289637, XM_015291124, XM_015291728, XM_015292499, XM_015292561, XM_015292562, XM_015292563, XM_015292564, XM_015292565,
XM_015292566, XM_015294110, XM_015294111, XM_015294113, XM_015295865, XM_015296484, XM_015297219, XM_015297220, XM_015297221, XM_015297222, XM_015297409, XM_015297410, XM_015297412, XM_015297413, XM_015297415, XM_015297676, XM_015297820, XM_015298703, XM_015299379, XM_015299381, XM_015299598, XM_015299600, XM_015300399, XM_015300400, XM_416410,
XM_417655, XM_420631, XM_422021
